Organism: Mus musculus
Source: Mouse Genome Informatics, Mammalian Phenotype annotations of single-gene genotypes

Genes whose perturbation gives this phenotype (155):
- Sun3: Sun3<em1(IMPC)J>/Sun3<em1(IMPC)J>
- Pdgfd: Pdgfd<tm1Ueks>/Pdgfd<tm1Ueks> PMID:27032083
- Ptdss1: Ptdss1<tm1b(EUCOMM)Hmgu>/Ptdss1<tm1b(EUCOMM)Hmgu>
- Ube2i: Ube2i<em1(IMPC)J>/Ube2i<+>
- Mxd4: Mxd4<em1(IMPC)J>/Mxd4<em1(IMPC)J>
- Tbc1d30: Tbc1d30<em1(IMPC)J>/Tbc1d30<em1(IMPC)J>
- Rnf214: Rnf214<em1(IMPC)J>/Rnf214<em1(IMPC)J>
- Zfp61: Zfp61<tm1b(EUCOMM)Hmgu>/Zfp61<tm1b(EUCOMM)Hmgu>
- Gcgr: Gcgr<tm1.1(KOMP)Vlcg>/Gcgr<tm1.1(KOMP)Vlcg>
- Zdhhc20: Zdhhc20<em1(IMPC)Hmgu>/Zdhhc20<em1(IMPC)Hmgu>
- Tcf21: Tcf21<em1(IMPC)Mbp>/Tcf21<+>
- Art5: Art5<em1(IMPC)J>/Art5<em1(IMPC)J>
- Btbd2: Btbd2<em1(IMPC)Mbp>/Btbd2<em1(IMPC)Mbp>
- Slc34a3: Slc34a3<tm1Kimi>/Slc34a3<tm1Kimi> PMID:19056871
- Slc26a1: Slc26a1<tm1Mark>/Slc26a1<tm1Mark> PMID:20160351
- Ugt2b38: Ugt2b38<em1(IMPC)Tcp>/Ugt2b38<+>
- Baz1b: Baz1b<tm1Ska>/Baz1b<+> PMID:19470456
- Kdm4c: Kdm4c<tm1a(KOMP)Wtsi>/Kdm4c<+>
- Kcnh6: Kcnh6<tm1.1(KOMP)Vlcg>/Kcnh6<tm1.1(KOMP)Vlcg>
- Gpd1: Gpd1<em1(IMPC)Hmgu>/Gpd1<em1(IMPC)Hmgu>
- Nrsn2: Nrsn2<em1(IMPC)Kmpc>/Nrsn2<em1(IMPC)Kmpc>
- 1500009L16Rik (RIKEN cDNA 1500009L16 gene): 1500009L16Rik<em1(IMPC)Mbp>/1500009L16Rik<em1(IMPC)Mbp>
- Borcs6: Borcs6<tm1.1(KOMP)Vlcg>/Borcs6<+>
- C1galt1: C1galt1<em1(IMPC)Hmgu>/C1galt1<+>
- Tmem237: Tmem237<tm1b(EUCOMM)Hmgu>/Tmem237<+>
- Eif2ak2: Eif2ak2<em1(IMPC)Mbp>/Eif2ak2<em1(IMPC)Mbp>
- Aqp3: Aqp3<tm2b(EUCOMM)Wtsi>/Aqp3<tm2b(EUCOMM)Wtsi>
- Slc25a4: Slc25a4<tm1a(EUCOMM)Wtsi>/Slc25a4<tm1a(EUCOMM)Wtsi>
- Galnt3: Galnt3<tm1Mjec>/Galnt3<tm1Mjec> PMID:19213845
- Tmem68: Tmem68<tm1a(EUCOMM)Wtsi>/Tmem68<tm1a(EUCOMM)Wtsi>
- Sptlc3: Sptlc3<em1(IMPC)Hmgu>/Sptlc3<em1(IMPC)Hmgu>
- Cldnd2: Cldnd2<tm1b(EUCOMM)Hmgu>/Cldnd2<tm1b(EUCOMM)Hmgu>
- Gimap6: Gimap6<tm1b(KOMP)Wtsi>/Gimap6<tm1b(KOMP)Wtsi>
- Prelp: Prelp<tm1.1(KOMP)Vlcg>/Prelp<tm1.1(KOMP)Vlcg>
- Bcar3: Bcar3<em1(IMPC)Mbp>/Bcar3<em1(IMPC)Mbp>
- Arhgap18: Arhgap18<tm1a(KOMP)Wtsi>/Arhgap18<tm1a(KOMP)Wtsi>
- Gna11: Gna11<tm1a(EUCOMM)Wtsi>/Gna11<tm1a(EUCOMM)Wtsi>
- 6430548M08Rik: 6430548M08Rik<em1(IMPC)Mbp>/6430548M08Rik<em1(IMPC)Mbp>
- Ttc39a (tetratricopeptide repeat domain 39A): Ttc39a<tm1b(KOMP)Mbp>/Ttc39a<tm1b(KOMP)Mbp>
- Pdpn: Pdpn<tm1b(EUCOMM)Wtsi>/Pdpn<+>
- Smc6: Smc6<tm1.1Arln>/Smc6<tm1.1Arln> PMID:23518413
- Pof1b: Pof1b<em1(IMPC)Mbp>/Pof1b<em1(IMPC)Mbp>
- Gng12: Gng12<em1(IMPC)J>/Gng12<em1(IMPC)J>
- Ndufs1: Ndufs1<tm1b(EUCOMM)Hmgu>/Ndufs1<+>
- BCH012: BCH012/BCH012 PMID:22527485
- Casp4: Casp4<tm1b(KOMP)Wtsi>/Casp4<tm1b(KOMP)Wtsi>
- Lrrc41: Lrrc41<em1(IMPC)J>/Lrrc41<em1(IMPC)J>
- Col4a5: Col4a5<tm1b(EUCOMM)Wtsi>/Y; Col4a5<tm1b(EUCOMM)Wtsi>/Col4a5<tm1b(EUCOMM)Wtsi>
- Lrrc28: Lrrc28<em1(IMPC)J>/Lrrc28<em1(IMPC)J>
- Mhdabch6: Mhdabch6/Mhdabch6 PMID:22527485
- Arpc1b (actin related protein 2/3 complex, subunit 1B): Arpc1b<tm1a(EUCOMM)Wtsi>/Arpc1b<tm1a(EUCOMM)Wtsi>
- App: App<tm1b(KOMP)Wtsi>/App<+>
- Lrba: Lrba<em1(IMPC)Wtsi>/Lrba<em1(IMPC)Wtsi>
- Eftud2: Eftud2<tm1b(KOMP)Wtsi>/Eftud2<+>
- Tmem203: Tmem203<em1(IMPC)H>/Tmem203<em1(IMPC)H>
- Kl: Kl<kl>/Kl<kl> PMID:9363890; Kl<tm1Yin>/Kl<tm1Yin> PMID:14528024; Kl<tm1Lex>/Kl<tm1Lex> PMID:21427221; 2 more
- Lrrc3: Lrrc3<tm1b(EUCOMM)Hmgu>/Lrrc3<tm1b(EUCOMM)Hmgu>
- Itch (itchy, E3 ubiquitin protein ligase): Itch<tm1b(EUCOMM)Hmgu>/Itch<tm1b(EUCOMM)Hmgu>
- Nipsnap3b: Nipsnap3b<em1(IMPC)J>/Nipsnap3b<em1(IMPC)J>
- Grhl3: Grhl3<tm1a(EUCOMM)Wtsi>/Grhl3<+>
- Cyp24a1: Cyp24a1<tm1Star>/Cyp24a1<tm1Star> PMID:10875271
- Abcd3: Abcd3<em1(IMPC)J>/Abcd3<em1(IMPC)J>
- BCH005: BCH005/BCH005 PMID:22527485
- Dlx3: Dlx3<em1(IMPC)Mbp>/Dlx3<+>
- Wdr37: Wdr37<tm1a(KOMP)Wtsi>/Wdr37<tm1a(KOMP)Wtsi>
- Sae1: Sae1<em1(IMPC)J>/Sae1<+>
- Nfatc2ip (nuclear factor of activated T cells, cytoplasmic, calcineurin dependent 2 interacting protein): Nfatc2ip<em1(IMPC)Ics>/Nfatc2ip<em1(IMPC)Ics>
- Pmpca: Pmpca<em1(IMPC)J>/Pmpca<+>
- Mhdabch10: Mhdabch10/Mhdabch10 PMID:22527485
- Foxj3: Foxj3<tm1a(EUCOMM)Wtsi>/Foxj3<tm1a(EUCOMM)Wtsi>
- Chct1: Chct1<tm1b(EUCOMM)Wtsi>/Chct1<tm1b(EUCOMM)Wtsi>
- Fads6: Fads6<tm1b(EUCOMM)Wtsi>/Fads6<tm1b(EUCOMM)Wtsi>
- Pierce2: Pierce2<em1(IMPC)H>/Pierce2<em1(IMPC)H>
- Mrap2: Mrap2<tm1a(EUCOMM)Wtsi>/Mrap2<tm1a(EUCOMM)Wtsi>
- SMA010: SMA010/SMA010 PMID:22527485
- Hnf4a: Hnf4a<tm1b(EUCOMM)Hmgu>/Hnf4a<+>
- Samd9l: Samd9l<tm1.1(KOMP)Wtsi>/Samd9l<tm1.1(KOMP)Wtsi>
- Mhdabch9: Mhdabch9/Mhdabch9 PMID:22527485
- Men1: Men1<tm1Rvt>/Men1<+> PMID:19620250
- Edem1 (ER degradation enhancer, mannosidase alpha-like 1): Edem1<em1(IMPC)Kmpc>/Edem1<em1(IMPC)Kmpc>
- Lepr: Lepr<tm1b(EUCOMM)Wtsi>/Lepr<tm1b(EUCOMM)Wtsi>
- Fbxo42: Fbxo42<em1(IMPC)J>/Fbxo42<+>
- Slc28a1: Slc28a1<em1Govr>/Slc28a1<em1Govr> PMID:37264059
- Mhdabap003: Mhdabap003/Mhdabap003 PMID:22527485
- Casr: Casr<tm1Ces>/Casr<tm1Ces> PMID:7493018; Casr<tm1Ces>/Casr<+> PMID:7493018; Casr<BCH002>/Casr<BCH002> PMID:22527485; 6 more
- Ndfip2: Ndfip2<tm1b(EUCOMM)Hmgu>/Ndfip2<tm1b(EUCOMM)Hmgu>
- Gm2a: Gm2a<em1(IMPC)H>/Gm2a<em1(IMPC)H>
- Satb2: Satb2<Mhdabap002>/Satb2<Mhdabap002> PMID:22527485
- Mhdabch8: Mhdabch8/Mhdabch8 PMID:22527485
- Cpn1: Cpn1<tm1b(KOMP)Wtsi>/Cpn1<tm1b(KOMP)Wtsi>
- 4933402N03Rik (RIKEN cDNA 4933402N03 gene): 4933402N03Rik<tm2a(KOMP)Wtsi>/4933402N03Rik<tm2a(KOMP)Wtsi>
- Mpzl3: Mpzl3<rc>/Mpzl3<rc> PMID:15482472
- Kctd1: Kctd1<em1(IMPC)J>/Kctd1<em1(IMPC)J>; Kctd1<Mhdahst014>/Kctd1<+> PMID:28818080
- Tbc1d12: Tbc1d12<em1(IMPC)J>/Tbc1d12<em1(IMPC)J>
- Dnase1l2: Dnase1l2<tm1.1(KOMP)Wtsi>/Dnase1l2<tm1.1(KOMP)Wtsi>
- Duox2: Duox2<em1(IMPC)Mbp>/Duox2<em1(IMPC)Mbp>
- Duoxa2: Duoxa2<tm1b(KOMP)Wtsi>/Duoxa2<tm1b(KOMP)Wtsi>
- Pgpep1: Pgpep1<em1(IMPC)J>/Pgpep1<em1(IMPC)J>
- Hspa4l: Hspa4l<tm1Imad>/Hspa4l<tm1Imad> PMID:16923965
- Slitrk4 (SLIT and NTRK-like family, member 4): Slitrk4<tm1b(KOMP)Wtsi>/Y
- Slc12a1: Slc12a1<urehr3>/Slc12a1<urehr3> PMID:20219826
- Slc34a1: Slc34a1<tm1Hten>/Slc34a1<tm1Hten> PMID:9560283; Slc34a1<tm1Hten>/Slc34a1<tm1Hten> PMID:19570882
- Cxcr2: Cxcr2<tm1a(EUCOMM)Wtsi>/Cxcr2<tm1a(EUCOMM)Wtsi>
- Prrg2: Prrg2<tm1b(EUCOMM)Wtsi>/Prrg2<tm1b(EUCOMM)Wtsi>
- Hectd1: Hectd1<tm1b(EUCOMM)Hmgu>/Hectd1<+>
- Cachd1 (cache domain containing 1): Cachd1<em1(IMPC)J>/Cachd1<+>
- Dnajc30: Dnajc30<tm1.1(KOMP)Vlcg>/Dnajc30<tm1.1(KOMP)Vlcg>
- Jak1 (Janus kinase 1): Jak1<M1Mhda>/Jak1<M1Mhda> PMID:22527485; Jak1<M1Mhda>/Jak1<+> PMID:23791841
- Paqr6: Paqr6<tm1b(KOMP)Wtsi>/Paqr6<tm1b(KOMP)Wtsi>
- Bscl2: Bscl2<tm1b(EUCOMM)Hmgu>/Bscl2<tm1b(EUCOMM)Hmgu>
- C1qc: C1qc<em1(IMPC)J>/C1qc<em1(IMPC)J>
- Ca4: Car4<tm1b(EUCOMM)Wtsi>/Car4<+>
- Plxnc1: Plxnc1<em1(IMPC)Mbp>/Plxnc1<em1(IMPC)Mbp>
- Zfp445: Zfp445<tm1b(EUCOMM)Hmgu>/Zfp445<tm1b(EUCOMM)Hmgu>
- Slc4a4: Slc4a4<tm1.1Slin>/Slc4a4<tm1.1Slin> PMID:21228764
- Keg1: Keg1<tm1b(KOMP)Mbp>/Keg1<tm1b(KOMP)Mbp>
- Gys2: Gys2<tm1a(KOMP)Wtsi>/Gys2<tm1a(KOMP)Wtsi>
- Tmprss6: Tmprss6<tm1b(EUCOMM)Wtsi>/Tmprss6<tm1b(EUCOMM)Wtsi>
- Lonrf3 (LON peptidase N-terminal domain and ring finger 3): Lonrf3<tm1a(KOMP)Wtsi>/Lonrf3<tm1a(KOMP)Wtsi>
- Sepsecs: Sepsecs<em1(IMPC)Tcp>/Sepsecs<+>
- Mhdasca1: Mhdasca1/Mhdasca1 PMID:22527485
- Kptn: Kptn<tm1a(EUCOMM)Wtsi>/Kptn<tm1a(EUCOMM)Wtsi>
- Ankrd60: Ankrd60<em1(IMPC)J>/Ankrd60<em1(IMPC)J>
- Tmem218: Tmem218<Gt(OST40451)Lex>/Tmem218<Gt(OST40451)Lex> PMID:25161209
- Zmym4: Zmym4<em1(IMPC)Wtsi>/Zmym4<+>
- Zfp106: Zfp106<tm1a(KOMP)Wtsi>/Zfp106<+>
- Ninj2: Ninj2<tm1a(KOMP)Wtsi>/Ninj2<tm1a(KOMP)Wtsi>
- Paqr5: Paqr5<em1(IMPC)Ccpcz>/Paqr5<em1(IMPC)Ccpcz>
- Pth1r: Pth1r<tm1Abas>/Pth1r<tm1Abas> PMID:16840548
- Erap1: Erap1<tm2b(EUCOMM)Wtsi>/Erap1<tm2b(EUCOMM)Wtsi>
- Xdh: Xdh<renf>/Xdh<renf> PMID:23024809
- Pgap4 (post-GPI attachment to proteins GalNAc transferase 4): Pgap4<em1Osbir>/Pgap4<em1Osbir> PMID:35151686
- Itga8: Itga8<tm1b(KOMP)Wtsi>/Itga8<+>
- Rxfp2: Rxfp2<tm1b(EUCOMM)Wtsi>/Rxfp2<tm1b(EUCOMM)Wtsi>
- Rnf144b: Rnf144b<tm1b(EUCOMM)Hmgu>/Rnf144b<tm1b(EUCOMM)Hmgu>
- Akr1b1: Akr1b1<tm1Tona>/Akr1b1<tm1Tona> PMID:11032718
- Clec2d: Clec2d<tm1.1Mgil>/Clec2d<tm1.1Mgil> PMID:18782774
- BCH001: BCH001/BCH001 PMID:22527485
- Fam234b: Fam234b<tm1a(EUCOMM)Wtsi>/Fam234b<tm1a(EUCOMM)Wtsi>
- Bace2: Bace2<tm1b(EUCOMM)Wtsi>/Bace2<tm1b(EUCOMM)Wtsi>
- Umod (uromodulin): Umod<urehr4>/Umod<urehr4> PMID:19692485; Umod<Urehd1>/Umod<+> PMID:23748428; Umod<tm1.1Rvt>/Umod<tm1.1Rvt> PMID:28325753
- Atxn7l2 (ataxin 7-like 2): Atxn7l2<em1(IMPC)Mbp>/Atxn7l2<em1(IMPC)Mbp>
- Fam184b: Fam184b<tm2b(EUCOMM)Wtsi>/Fam184b<tm2b(EUCOMM)Wtsi>
- Cdc73: Cdc73<Gt(RRE190)Byg>/Cdc73<+> PMID:28288139
- Scube3: Scube3<m1Mhda>/Scube3<m1Mhda> PMID:27815347
- Fgf23: Fgf23<tm1Tyam>/Fgf23<tm1Tyam> PMID:14966565; Fgf23<tm1Blan>/Fgf23<tm1Blan> PMID:17123805
- Entr1: Entr1<em1(IMPC)Mbp>/Entr1<em1(IMPC)Mbp>
- Atp6v1h: Atp6v1h<em1Xhd>/Atp6v1h<+> PMID:27924156
- Cpe: Cpe<tm1b(EUCOMM)Hmgu>/Cpe<tm1b(EUCOMM)Hmgu>
- Txnip: Txnip<tm1b(EUCOMM)Hmgu>/Txnip<tm1b(EUCOMM)Hmgu>
- Rab9b: Rab9b<em1(IMPC)J>/Y
- Syt17: Syt17<tm1b(KOMP)Wtsi>/Syt17<tm1b(KOMP)Wtsi>
- Dsg1c: Dsg1c<em1(IMPC)Mbp>/Dsg1c<em1(IMPC)Mbp>
- Dnah5: Dnah5<tm1b(KOMP)Wtsi>/Dnah5<+>
- Lonrf2: Lonrf2<em2(IMPC)H>/Lonrf2<em2(IMPC)H>

Phenotype: increased circulating calcium level
abnormally high concentration of calcium ions in the circulating blood
Identifier: MP:0000194
Synonyms: hypercalcaemia; hypercalcemia; increased circulating calcium
Parent terms: is a abnormal circulating calcium level; is a increased calcium level; is a increased circulating mineral level
